GO term: endothelial cell proliferation
Species: Gallus gallus
Database: Gene Ontology annotations
Description: The multiplication or reproduction of endothelial cells, resulting in the expansion of a cell population. Endothelial cells are thin flattened cells which line the inside surfaces of body cavities, blood vessels, and lymph vessels, making up the endothelium.
Identifier: GO:0001935
Parent terms: is a epithelial cell proliferation
Child terms with annotated genes: blood vessel endothelial cell proliferation involved in sprouting angiogenesis (2)
Aspect: biological process
Evidence codes: IBA biological aspect of ancestor; IEA electronic annotation; ISS sequence or structural similarity

Genes annotated directly (3):
- PROK2 (prokineticin 2): involved in, IBA
- TEK (TEK receptor tyrosine kinase): involved in, IBA
- LOXL2 (lysyl oxidase like 2): involved in, IEA; ISS

Genes annotated directly: involved in, IEA (7):
A0A8V0YFC0, BMPR2, CD34, DLG1, ERN1, NOX5, PRKX

Further genes annotated to more specific terms (2):
BMP4, ITGB1BP1
